childhood acute lymphocytic leukemia
Xenopus laevis, Alliance of Genome Resources disease annotations

An acute lymphocytic leukemia occurring during childhood.

Identifier: DOID:0080144
Synonyms: childhood acute lymphoblastic leukemia; childhood ALL
Parent terms: is a childhood leukemia; is a acute lymphoblastic leukemia
Evidence codes: IEA electronic annotation

Associated genes (4):
- ctcf.S (CCCTC-binding factor S homeolog): marker via orthology, IEA based on CTCF (Hsa)
- tes.L (testin LIM domain protein L homeolog): implicated via orthology, IEA based on TES (Hsa)
- ctcf.L (CCCTC-binding factor L homeolog): marker via orthology, IEA based on CTCF (Hsa)
- tes.S (testin LIM domain protein S homeolog): implicated via orthology, IEA based on TES (Hsa)
